# acute proliferative glomerulonephritis

Organism: Homo sapiens
Source: GenCC gene-disease validity submissions

Genes (1):
- GET3 (guided entry of tail-anchored proteins factor 3, ATPase): limited (autosomal recessive, PanelApp Australia) PMID:16797549 PMID:31461301

Identifier: MONDO:0001644
